Organism: Mus musculus (genes given as human orthologs)
Source: Harmonizome dataset MPO Gene-Phenotype Associations
Set type: phenotype
Association: gene-phenotype associations from phenotyping studies of knockout mice
Measurement: association by various assays depending on phenotype

Genes (12):
- CLIC5 (CLIC family member 5)
- ESPN (espin)
- GRXCR1 (glutaredoxin and cysteine rich domain containing 1)
- KCNJ10 (potassium inwardly rectifying channel subfamily J member 10)
- KIT (KIT proto-oncogene, receptor tyrosine kinase)
- LOC102723475 (potassium voltage-gated channel subfamily E regulatory subunit 1B)
- MYO6 (myosin VI)
- POU4F3 (POU class 4 homeobox 3)
- SLC26A4 (solute carrier family 26 member 4)
- TMPRSS3 (transmembrane serine protease 3)
- USH1C (USH1 protein network component harmonin)
- USH1G (USH1 protein network component sans)

Gene list: vestibular hair cell degeneration
degeneration or loss of the sensory epithelial cells of the maculae and cristae of the membranous labyrinth of the inner ear which are normally in synaptic contact with the vestibular nerve (Mammalian Phenotype Ontology, MP_0004324)
Link: http://www.informatics.jax.org/searches/Phat.cgi?id=MP:0004324
